Disease: combined oxidative phosphorylation deficiency 12
Species: Xenopus laevis
Database: Alliance of Genome Resources disease annotations
Description: A combined oxidative phosphorylation deficiency characterized by infantile onset of hypotonia and delayed psychomotor development or developmental regression that has material basis in homozygous or compound heterozygous mutation in the EARS2 gene on chromosome 16p12.2.
Identifier: DOID:0111493
Synonyms: COXPD12; EARS2-RELATED CONDITION; EARS2-RELATED DISORDERS; leukoencephalopathy-thalamus and brainstem anomalies-high lactate syndrome; leukoencephalopathy with thalamus and brainstem involvement and high lactate; LTBL
Parent terms: is a autosomal recessive disease; is a combined oxidative phosphorylation deficiency; is a Leukoencephalopathies
Evidence codes: IEA electronic annotation

Associated genes (2):
- ears2.S (glutamyl-tRNA synthetase 2, mitochondrial S homeolog): implicated via orthology, IEA based on EARS2 (Hsa)
- ears2.L (glutamyl-tRNA synthetase 2, mitochondrial L homeolog): implicated via orthology, IEA based on EARS2 (Hsa)
